GO term: protein carboxyl O-methyltransferase activity
Species: Xenopus tropicalis
Database: Gene Ontology annotations
Description: Catalysis of the transfer of a methyl group to a carboxyl group on a protein.
Identifier: GO:0051998
Synonyms: protein carboxyl methyltransferase activity
Parent terms: is a protein methyltransferase activity; is a carboxyl-O-methyltransferase activity
Child terms with annotated genes: protein C-terminal carboxyl O-methyltransferase activity (2); protein-L-isoaspartate (D-aspartate) O-methyltransferase activity (4)
Aspect: molecular function
Evidence codes: IEA electronic annotation; ISS sequence or structural similarity

Genes annotated directly (1):
- dcph1 (damage control phosphatase 1): enables, ISS; IEA

Further genes annotated to more specific terms (6):
XB5997770 pcmtd1 lcmt1 pcmtd2 pcmt1 icmt
